Organism: Homo sapiens
Source: Enrichr library Azimuth 2023
Set type: marker genes of a cell type
Resource: https://azimuth.hubmapconsortium.org/

Genes (9):
NADK AURKAIP1 CTNNBIP1 LZIC CDK11B CLSTN1 GNB1 CAMTA1 SLC2A5

Gene set: Tonsil-L2-DZ G2M HistoneHigh
